ADP-D-ribose modification-dependent protein binding
Macaca mulatta, Gene Ontology annotations

Binding to a protein upon ADP-ribosylation of the target protein.

Identifier: GO:0160002
Parent terms: is a modification-dependent protein binding
Child terms with annotated genes: poly-ADP-D-ribose modification-dependent protein binding (3)
Aspect: molecular function
Evidence codes: IEA electronic annotation

Genes annotated directly (3):
- APLF (aprataxin and PNKP like factor): enables, IEA
- MACROH2A1 (macroH2A.1 histone): enables, IEA
- XRCC1 (X-ray repair cross complementing 1): enables, IEA

Further genes annotated to more specific terms (3):
CHD1L HTATSF1 PARP2
